Transcription factor: ZNF70 (zinc finger protein 70)
Species: Homo sapiens
Database: ChEA3 tissue library, hematopoietic
Content: genes co-expressed with the factor in samples of this tissue

Co-expressed genes (300):
IGHVII-30-43, C15orf40, CHST12, RILPL1, SYTL2, TLCD2, IFT22, SAG, TMEM212, SLITRK2, TMEM266, CA5A, NKAP, FBXL18, RP11-111M22.2, NR1I3, SLC35E3, AC156455.2, ADAMTS4, CNDP1, KLHL33, CDKL5, CACNG8, C4orf36, EMP2,
AC006509.7, RP11-113I24.1, FGF13, ZNF554, RP11-153I24.5, TLCD3B, TRIM73, PPIAL4G, CCDC90B, FAM228B, PLPP2, KLLN, PCDHA4, RP1, RP11-354K4.1, CASP14, DNAAF1, KIAA2012, NOS1, CYP3A5, RBM22P2, SSTR2, GSDMA, FBXO48, CACNA1A,
RP11-217O12.1, NUGGC, WDPCP, ADCY2, CNKSR3, ZNF793, ZBTB8B, GPR85, PKNOX1, KCNE4, ZNF519, CHST5, ERBB2, SCRG1, RP11-536C10.3, TMEM52B, TCTN1, ADAMTSL3, GRAMD4P3, RP11-286N22.8, PKD1L2, TRIM72, MGAT4C, HTN3, LRRC74B,
LPIN3, CAMK2B, MYO15A, SPIRE2, KIF6, CYP4F8, STOML1, SH2D3A, BCAS4, ARL10, FADS3, ZNF483, SCN3B, MYO10, ECHDC2, ZNF556, SLC14A2, CAPS, GEMIN6, BTBD9, FAM153B, ANKS1B, TMEM120B, MOSPD2, ZDHHC24,
GHR, AP006285.1, AP006285.2, CHST6, KCNJ6, CYB5R4, LRTM1, AMN1, RP11-38O23.4, TMEM236, TNFRSF9, PDE4C, NUBPL, ADGRG2, ZNF471, MIPOL1, MS4A10, DACT3, RP11-402K9.1, HINFP, SHISA2, KCNH6, PTPN3, ANKS4B, GPR157,
CFAP221, TACC2, TSPAN10, KB-1980E6.2, OPRD1, ABCA9, C8orf34, RPAP2, ETFBKMT, RP11-10O17.1, CACNA1D, RPS6KL1, BCDIN3D, ZSWIM7, ARHGAP28, HMGB1P39, RDH16, CFAP251, KYNU, ZNF302, DENND2C, PDP2, GABRB3, RP11-325O24.2, RIC3,
MPLKIP, AC008072.1, FAM221A, PNLIPRP1, FBXO15, SLC24A2, ZSWIM1, LTO1, PTPN14, TMEM106B, FBXO27, VGLL3, ZNF716, AP4S1, ITIH5, ATP10B, HTN1, C2orf81, ZDHHC15, RP11-333E13.4, ZNF713, FBLIM1, PEX26, HSD17B2, SCNN1A,
EFCAB3, ADGRF1, RIMS2, BCL2L15, PCDHB1, C5AR2, SCD5, UNC80, ZNF383, ZC3H11D, DGKB, HYPK, DISP2, DOCK8-AS1, CCDC169, C6orf132, SBK1, ST8SIA1, STEEP1, SLC44A3-AS1, INTU, TPD52L1, GFAP, CDC20B, COL9A1,
PSPN, HYAL4, NME7, CFAP54, KIAA1328, LINC02210, FRK, AL023806.1, RP11-570L14.1, RP11-606M12.1, GALR1, RP11-1348G14.1, RP11-177B4.1, ERBB3, SHH, COPS7B, GPR83, H2BC26, GGA1, SCN11A, SLC36A2, KIAA1210, HAMP, IDO2, ZNF843,
FBXO31, BICDL1, BICRA, DMWD, ZNF486, AC005281.1, LIMK1, GTF2IP7, TIPE3, DGKH, RP11-506B6.7, AACS, TNFRSF19, AC008759.1, MYORG, PDGFA, DMKN, PCDHA10, COLEC12, GYG2P1, TSLIG3C, UNGP1, STAP2, SLC4A8, FITM2,
VSTM4, RP3-449O17.1, ALG14, AC092933.4, PDE6A, FOXK1, HSD11B1L, RP11-624J6.2, TMCO5B, ZNF200, MAST1, KIR3DX1, KIFC3, ZC3H12D, PDCL3P3, CHAF1B, PPP1R37, SHANK1, DENND2A, ZNF382, MORC4, AC073065.3, ZNF225, RP5-1193P9.2, RP11-105L10.1,
RP1-37N7.7, IGHVII-62-1, RP11-17E15.1, CH17-223I5.7, TSPY21P, RP11-529J17.5, AC005042.1, AC006499.9, AC007322.5, AC008622.1, AC008641.1, AC011380.1, AC012363.1, AC016734.1, AC018902.1, AC022210.1, AC026449.1, AC055866.1, AC069499.1, AC073130.2, AC091304.1, AC098784.1, AC104581.1, AC105009.1, AC126407.1
